CYGB (Homo sapiens): relations recorded in curated interaction databases

CYGB interacts with AKR7A2 (IntAct) [PMID 28536627]; ARHGAP8 (IntAct/BioGRID) [PMID 32296183]; ATP13A2 (IntAct/BioGRID) [PMID 22645275]; DDI1 (IntAct/BioGRID) [PMID 25416956, 32296183]; DOCK11 (IntAct) [PMID 28536627]; GPR65 (BioGRID) [PMID 33961781]; HNRNPA1L2 (BioGRID) [PMID 33961781]; LRATD1 (IntAct/BioGRID) [PMID 32296183]; MZT1 (IntAct/BioGRID) [PMID 32296183]; ONECUT1 (BIND) [PMID 14988562]; PRR5-ARHGAP8 (BioGRID) [PMID 32296183]; SH3KBP1 (BioGRID) [PMID 15090612]; SUMO1 (IntAct) [PMID 28536627]; ZNF747 (IntAct/BioGRID) [PMID 28514442, 33961781].